Organism: Homo sapiens
Source: miEAA, NPInter mature

microRNAs (46):
hsa-miR-3125, hsa-miR-106a-3p, hsa-miR-134-5p, hsa-miR-3190-5p, hsa-miR-505-3p, hsa-miR-487a-3p, hsa-miR-186-3p, hsa-miR-2355-5p, hsa-miR-3118, hsa-miR-495-3p, hsa-miR-376b-3p, hsa-miR-376a-3p, hsa-miR-491-3p, hsa-miR-2278, hsa-miR-125a-3p, hsa-miR-199a-3p, hsa-miR-526b-3p, hsa-miR-5688, hsa-miR-660-5p, hsa-miR-150-3p, hsa-miR-19b-1-5p, hsa-miR-19a-3p, hsa-miR-527, hsa-miR-106b-3p, hsa-miR-7-2-3p,
hsa-miR-300, hsa-miR-518a-3p, hsa-miR-1911-3p, hsa-miR-154-3p, hsa-miR-3184-5p, hsa-miR-583, hsa-miR-3129-5p, hsa-miR-199b-3p, hsa-miR-873-5p, hsa-miR-330-3p, hsa-miR-30d-3p, hsa-miR-3132, hsa-miR-3180-3p, hsa-miR-93-3p, hsa-miR-539-3p, hsa-miR-510-5p, hsa-miR-519d-3p, hsa-miR-877-3p, hsa-miR-381-3p, hsa-miR-1185-5p, hsa-miR-20b-3p

microRNA set: PRC1
